# Hypertension, Pulmonary

Organism: Homo sapiens
Source: Harmonizome dataset CTD Gene-Disease Associations
Set type: disease
Association: gene-disease associations by manual literature curation
Measurement: association by literature curation

Genes (275):
NOS3, EDN1, NPPB, TNF, BMPR2, TPH1, HTR2B, CALCA, CBLN2, ARG2, HIF1A, SOD2, CCL2, CCL1, TGFA, ALOX5, CD40LG, CXCL8, FBLN5, CA9, SLC6A4, PRKG1, ACE, GBA1, EDNRB,
SMAD9, EIF2AK4, IL6, CASP3, IL1B, AGT, NOS2, FOS, VEGFA, MAPK1, REN, RELA, CAT, BAX, BCL2, MAPK3, MMP9, PTGS2, AKT1, NPPA, NFKBIA, TGFB1, TH, TP53, FGF2,
JUN, IL10, EDNRA, HMOX1, CCND1, NFKB1, MMP2, NOS1, CASP9, VCAM1, CTNNB1, BCL2L1, EGR1, FASLG, BDNF, COL1A1, CYCS, SLC22A2, LEP, SOD1, CYP3A4, MPO, IFNG, TNFRSF1A, GSK3B,
NGF, FAS, ICAM1, IL1A, F2, PPARA, TAC1, EGFR, CXCL10, SERPINE1, GDNF, TLR4, AGTR2, CDKN1A, MYC, PPARG, CRH, IL4, NPY, TIMP1, PRL, MKI67, AVP, ABCB11, SELP,
HSPA5, CASP8, TIMP2, MMP3, PARP1, CYP2C9, CREB1, PRKCD, POMC, CXCL1, MAPK8, CXCL2, NFE2L2, PTGS1, BIRC5, CCL3, OXT, CDKN1B, IGF1, CYP2D6, CCN2, FOSB, JUNB, IL12B, DDIT3,
CYP2C8, PECAM1, APOE, CLU, TFRC, GPX1, ATP2A2, PPARGC1A, DUSP1, GFAP, PLAU, EPO, MYH7, FASN, STAT3, KNG1, SPP1, ATP1A1, ID1, SLC6A3, ACTA2, AGTR1, COL3A1, MAP2K1, DRD2,
MMP1, CNR1, FN1, F3, PLAT, CCND2, IL12A, GJA1, ACTB, ABCB1, INS, TJP1, APP, ADIPOQ, RPS6KB1, ANGPT2, PRKCE, S100B, GUCY1B1, CASP7, ANXA5, MTOR, CYP2B6, ANGPTL4, MAOA,
SOCS3, NAMPT, CYP1A2, MYH6, CXCR4, CYP1A1, XBP1, E2F1, CCL5, GNAS, XIAP, FOXO3, GSK3A, ALB, ELK1, COL1A2, LPL, CASP1, PDGFB, BNIP3, SLC18A2, PENK, MAOB, NR4A1, MAPK9,
ADRB2, CCNA2, ADRB1, SIRT1, PRKAA1, TRAF2, PRKCA, SRC, ATP5F1B, CRP, ITGAM, HSPA8, IL1RN, OPRM1, BAK1, DRD1, IL18, SULT1A1, PTEN, BAD, BECN1, SELE, FOXO1, DBH, SGK1,
NOX4, MCL1, SREBF1, EIF2AK3, IL2, MBP, CAV1, BGLAP, PDIA3, UCP2, SLC6A2, CDH1, TNFSF10, SCD, PER1, PRDX2, LHB, FBN1, PDGFA, SELL, IL13, ABCC9, BID, NR3C1, PDGFRB,
EFNA1, FBXO32, DUSP8, RGS2, ARC, CYP2E1, CCNB1, HSPD1, TIMP3, ITGB1, TNFRSF11B, LDLR, THBS1, MMP8, CDK5, RB1, CSF2, ATF3, CACNA1C, MAPK14, HPCA, CCDC88A, SERPINH1, COX5A, UGT1A1

Link: http://ctdbase.org/detail.go?type=disease&acc=MESH:D006976
